Relations of Homo sapiens PAX6 in MSigDB transcription factor motif sets, through Pathway Commons

PAX6 controls expression of ACVR2A; ARHGAP26; ARHGAP33; BAZ1A; BEND4; BHLHE22; C1orf21; CAVIN2; CHD6; CHRDL1; CMTM4; CNTFR; CPA4; DKK2; DMD; DSCAM; EFTUD2; EMC6; ERG; ETV1; FILIP1; FIP1L1; FLI1; FSTL5; GLRA1.
PAX6 controls expression of GNAZ; GPM6A; H2AZ1; HMGA1; HNRNPA0; HRK; HSD17B10; ITGB3BP; JARID2; JMJD1C; JPH1; KCNN3; KIF12; LHFPL1; LIX1; LMNA; LMO3; LRMDA; LRRN2; LUC7L3; MAML3; MAP2K5; MBNL1; METAP1D; MYO18A.
PAX6 controls expression of NFYB; NKX2-1; NOX4; OLFM4; OTP; OVOL1; PABIR1; PDCD10; PDGFRA; PGBD4; PHOX2B; POU2AF1; PTPN4; REEP4; RHOBTB3; RORB; RRAGA; RRM1; RTN4RL1; SERPINI1; SERTAD4; SH2D1A; SLC26A6; SLC39A13; SLC5A3.
PAX6 controls expression of SLC6A5; SLITRK2; SOSTDC1; SOX4; SP7; SRPK2; STOML2; SUMO1; TAF5; TAX1BP3; TCF4; TEAD1; TMTC2; TRERF1; TWIST1; UBALD2; UBE2N; USP9X; WWC2-AS2; XKRX; YARS1; ZBED2; ZBTB20.
PAX6 has its expression controlled by AHR; ARNT; CBFA2T2; CBFA2T3; CDX2; CEBPA; CRX; E2F1; E2F4; ELF1; ELF2; ELK1; EN1; ESR1; ESRRA; ETS1; ETS2; ETV4; FOXJ2; FOXM1; FOXO3; FOXO4; GABPA; GABPB2; GTF2A1.
PAX6 has its expression controlled by GTF2A2; HNF1A; HNF4A; IRF1; LEF1; MAF; MAX; MAZ; MEIS1; MYC; NKX2-1; PAX4; PITX2; POU1F1; POU2F1; POU3F1 [PMID 21326203, 24929964]; PPARA; RB1; RFX1; RUNX1; SPI1; SRY; STAT1; TCF3; TEF.
PAX6 has its expression controlled by TFCP2; TFDP1; TFDP2; VDR; VSX1; ZIC3.